# lipoprotein lipase activator activity

Organism: Mus musculus
Source: Gene Ontology annotations
Aspect: molecular function
Evidence codes: IEA electronic annotation; IGI genetic interaction; IMP mutant phenotype; ISO sequence orthology

Binds to and increases the activity of a lipoprotein lipase, an enzyme that catalyzes of the hydrolysis of a lipid within a lipoprotein.

Genes annotated directly (4):
- Apoa5 (apolipoprotein A-V): enables, IEA; ISO
- Apoc2 (apolipoprotein C2): enables, IEA; ISO
- Apoh (apolipoprotein H): enables, IEA; ISO
- Gpihbp1 (GPI-anchored HDL-binding protein 1): enables, IMP PMID:17403372; IGI with Angptl4 (has input Lpl; part of positive regulation of very-low-density lipoprotein particle remodeling; has input Lpl; part of positive regulation of chylomicron remodeling) PMID:19542565; ISO

Identifier: GO:0060230
Parent terms: is a lipase activator activity
